Organism: Drosophila melanogaster
Source: FlyBase phenotype annotations (phenotypic class, or the anatomical structure affected)

Genes whose perturbation gives this phenotype (6):
- abd-A (abdominal A): abd-A<hs.PS> (ectopic) PMID:7956832
- hkb (huckebein): hkb<2> PMID:8734499
- mam (mastermind): mam<GA345> PMID:11262244
- N (Notch): N<l1N-ts1> PMID:11262244
- numb (numb): numb<796> (increased number) PMID:11262244
- Ubx (Ultrabithorax): Ubx<hs.PG> (ectopic, heat sensitive) PMID:7956832

Phenotype: larval B-subperineurial glial cell
Large subperineural glial cell that sits over the posterior commissure just medial to the longitudinal connectives (Klambt and Goodman, 1991; Ito et al., 1995). It sends processes in three directions: medially to the midline, anteriorly and posteriorly (Ito et al., 1995). Unlike the A-subperineural glial cell, the B-subperineural glial cell is only found in abdominal neuromeres, and lies at approximately the center of the segment along the antero-posterior axis (Ito et al., 1995). It develops from neuroblast NB1-1 of the abdomen (Beckervordersandforth et al., 2008).
Identifier: FBbt:00001276
Synonyms: B glial cell of abdomen; B-SPG; B-subperineurial glial cell of abdomen
Parent terms: is a embryonic/larval CNS subperineurial glial cell; is a ventral ectoderm derivative; part of larval abdominal neuromere
Child terms with annotated genes: larval abdominal 1 B-subperineurial glial cell (1)
